microRNA set: positive regulation of respiratory burst (GO:0060267)
Species: Homo sapiens
Database: miEAA, GO Annotations indirect mature

microRNAs (48):
- hsa-miR-3689c
- hsa-miR-3614-5p
- hsa-miR-6778-3p
- hsa-miR-149-3p
- hsa-miR-26b-5p
- hsa-miR-432-5p
- hsa-miR-544a
- hsa-miR-5693
- hsa-miR-6785-5p
- hsa-miR-4728-5p
- hsa-miR-6719-3p
- hsa-miR-15b-5p
- hsa-miR-6499-3p
- hsa-miR-150-5p
- hsa-miR-6779-5p
- hsa-miR-4284
- hsa-miR-383-3p
- hsa-miR-6799-5p
- hsa-miR-30c-1-3p
- hsa-miR-7977
- hsa-miR-4746-3p
- hsa-miR-887-5p
- hsa-miR-1273h-5p
- hsa-miR-155-5p
- hsa-miR-6883-5p
- hsa-miR-7108-3p
- hsa-miR-3689a-3p
- hsa-miR-6809-3p
- hsa-miR-6086
- hsa-miR-7106-5p
- hsa-miR-195-5p
- hsa-miR-4768-5p
- hsa-miR-377-5p
- hsa-miR-5697
- hsa-miR-412-3p
- hsa-miR-3689b-3p
- hsa-miR-4537
- hsa-miR-323a-3p
- hsa-miR-562
- hsa-miR-30c-2-3p
- hsa-miR-145-5p
- hsa-miR-24-3p
- hsa-miR-6780a-5p
- hsa-miR-30b-3p
- hsa-miR-6788-5p
- hsa-miR-6833-3p
- hsa-miR-4777-3p
- hsa-miR-6814-5p
